# Osteoarthrosis, generalized

Organism: Homo sapiens
Source: Enrichr library PheWeb 2019
Set type: genes mapped to variants associated with a trait
Resource: http://pheweb.sph.umich.edu/

Genes (24):
CRBN, AC187652.1, EPHA5, DNAH14, MEF2C, PLB1, NRDE2, AL445989.1, OPCML, NMRK1, DAB1, SIPA1L2, HMCN2, USH2A, SFRP1, KCNK13, GPALPP1, ENTREP1, PSMC1, ITGA4, IGLV4-3, WT1, RP11-81K2.1, MYOM1
